# maturation of 5.8S rRNA

Organism: Xenopus tropicalis
Source: Gene Ontology annotations
Aspect: biological process
Evidence codes: IBA biological aspect of ancestor

Any process involved in the maturation of a precursor 5.8S ribosomal RNA (rRNA) molecule into a mature 5.8S rRNA molecule.

Genes annotated directly: involved in, IBA (9):
- c1d (C1D nuclear receptor corepressor)
- eif6 (eukaryotic translation initiation factor 6)
- las1l (LAS1-like, ribosome biogenesis factor)
- mak16 (MAK16 homolog)
- mphosph6 (M-phase phosphoprotein 6)
- mtrex (Mtr4 exosome RNA helicase)
- nsa2 (NSA2, ribosome biogenesis homolog)
- rpf1 (ribosome production factor 1 homolog)
- rrp15 (ribosomal RNA processing 15 homolog)

Further genes annotated to more specific terms (22):
- eri1 (exoribonuclease 1)
- rpl37 (ribosomal protein L37)
- exosc3 (exosome component 3)
- kri1 (KRI1 homolog)
- nop9 (NOP9 nucleolar protein)
- rcl1 (RNA terminal phosphate cyclase-like 1)
- urb1 (URB1 ribosome biogenesis 1 homolog (S. cerevisiae))
- rps21 (ribosomal protein S21)
- exosc10 (exosome component 10)
- exosc2 (exosome component 2)
- wdr12 (WD repeat domain 12)
- eri3 (ERI1 exoribonuclease family member 3)
- exosc7 (exosome component 7)
- abt1 (activator of basal transcription 1)
- exosc8 (exosome component 8)
- pes1 (pescadillo ribosomal biogenesis factor 1)
- eri2 (ERI1 exoribonuclease family member 2)
- rpp40 (ribonuclease P/MRP 40kDa subunit)
- ftsj3 (FtsJ RNA methyltransferase homolog 3)
- exosc9 (exosome component 9)
- bop1 (BOP1 ribosomal biogenesis factor)
- nol9 (nucleolar protein 9)

Identifier: GO:0000460
Parent terms: is a rRNA processing
Child terms with annotated genes: maturation of 5.8S rRNA from tricistronic rRNA transcript (SSU-rRNA, 5.8S rRNA, LSU-rRNA) (22)
